microRNA set: RNA polymerase II holoenzyme
Species: Homo sapiens
Database: miEAA, miRPathDB GO Cellular component mature

microRNAs (1):
hsa-miR-30a-5p
